microRNA set: response to prolactin
Species: Homo sapiens
Database: miEAA, miRPathDB GO Biological process mature

microRNAs (3):
- hsa-miR-495-3p
- hsa-miR-7-1-3p
- hsa-miR-5688
